Organism: Homo sapiens
Source: Harmonizome
Sets of proteins targeted by drugs by manual literature curation

AGTR1, AGTR2 (CYT006-AngQb)
ALB, DRD1, DRD2, HTR2A, SLC22A1 (Thiothixene)
HPN (Bentiromide)
SSTR1, SSTR2, SSTR3, SSTR5 (Pasireotide)
GNRHR (Degarelix)
CYP2E1 (Tirapazamine; A member of the class of benzotriazines that is 1,2,4-benzotriazine carrying an amino substituent at position 3 and two oxido substituents at positions 1 and 4. (Chemical Entities of Biological Interest Ontology, CHEBI_78887))
DHPS (1-Guanidinium-7-Aminoheptane)
MBL2 (O3-Sulfonylgalactose)
KYAT1, PLA2G2E, SKP1 (1H-INDOL-3-YLACETIC ACID; A monocarboxylic acid that is acetic acid in which one of the methyl hydrogens has been replaced by a 1H-indol-3-yl group. (Chemical Entities of Biological Interest Ontology, CHEBI_16411))
CHRM1 (Pirenzepine)
RAF1 (iCo-007)
GRM5 (ADX10059)
CHRM1, CHRM2, CHRM3, CHRM4, CHRM5, HRH1 (Benzquinamide)
PTGR1, PTGR2 ((5E,13E)-11-HYDROXY-9,15-DIOXOPROSTA-5,13-DIEN-1-OIC ACID)
ESR1, ESR2, NCOA1 ([5-HYDROXY-2-(4-HYDROXYPHENYL)-1-BENZOFURAN-7-YL]ACETONITRILE)
EPCAM (oportuzumab monatox)
ADAM28 (Furoyl-Leucine; A L-leucine derivative that has formula C11H15NO4. (Chemical Entities of Biological Interest Ontology, CHEBI_42477))
DNTT (2',3'-Dideoxyadenosine-5'-Triphosphate)
ABCB1, CYP1A2, CYP3A5, CYP3A7, TOP2A (Ciprofloxacin; A quinolone that is quinolin-4(1H)-one bearing cyclopropyl, carboxylic acid, fluoro and piperazin-1-yl substituents at positions 1, 3, 6 and 7, respectively. (Chemical Entities of Biological Interest Ontology, CHEBI_100241))
HRH1, HTR2A, SLC6A4 (Butriptyline)
LTA4H (1-(2,2'-bithiophen-5-yl)methanamine)
ABCC2, ESR1, PGR (Norgestimate)
NFKB1, NFKB2 (HE3286)
ABL1, ABL2, IGF1R, SRC (XL228)
MAOA, MAOB (Pargyline)
ALB, ATP1A1, CYP11A1, SLCO1A2, SLCO4C1 (Digitoxin)
IGKC ((2S)-2-(BUTYRYLOXY)-3-HYDROXYPROPYL NONANOATE)
PRSS1 (CRA_23653)
CMA1, HPN, SOD2 (Benzylsulfinic Acid)
LYZ (Methylumbelliferyl Chitotriose)

Collection: DrugBank Drug Targets
